microRNA set: ABC-type xenobiotic transporter activity (GO:0008559)
Species: Mus musculus
Database: miEAA, GO Annotations indirect mature

microRNAs (3):
- mmu-let-7b-5p
- mmu-miR-1905
- mmu-miR-30a-5p
